Organism: Mus musculus
Source: TFLink, small-scale evidence

Targets (3):
- Bmp4 (bone morphogenetic protein 4): inferred by curator [TRRUST]; PMID 29087512, 20858598
- Hcn4 (hyperpolarization-activated, cyclic nucleotide-gated K+ 4): inferred by curator [TRRUST]; PMID 29087512, 26138475
- Nkx2-5 (NK2 homeobox 5): inferred by curator [TRRUST]; PMID 29087512, 19166829, 26138475, 21454626

Transcription factor: Shox2 (SHOX homeobox 2)
